Gene set: monogenic disease (part 1 of 2)
Species: Homo sapiens
Database: Harmonizome dataset DISEASES Text-mining Gene-Disease Association Evidence Scores
Description: A genetic disease that is the result of one or more abnormal alleles and may be dominant (a single copy of the abnormal allele is sufficient to give rise to the disease), semi-dominant, or recessive (requiring both copies of the gene to have an abnormal allele). (Human Disease Ontology, DOID_0050177)
Set type: disease
Association: gene-disease associations from automated text-mining of biomedical literature
Measurement: association by text-mining

Genes (4958):
CFTR, NF1, FMR1, PKD1, MSH2, MLH1, MEN1, KCNQ1, ATM, NF2, WRN, PKD1P6, XPA, HBB, HBG2, MSH6, TSC2, KCNH2, PKD2, HBA1, RET, SCN5A, HBA2, XPC, ERCC2,
KCNE1, PMS2, ABCC6, COL4A5, HBE1, HBD, TP53, TSC1, ERCC5, PRKAR1A, PKHD1, PTPN11, LMNA, MYO7A, ACVRL1, SCN2A, KCNE2, POLH, WAS, TYR, MRE11, FTL, FTH1, COL4A3, PTEN,
APC, DDB1, TCOF1, OCA2, STS, ATRX, DNASE1, OCRL, FBN1, USH2A, F8, FOXL2, COL4A4, BRCA1, FLNC, NBN, ELANE, ERCC4, PRKCSH, HPS1, PTCH1, ALPL, MTOR, HRAS, KCNJ2,
DNAH8, TAFAZZIN, RAD50, USH1C, ALPP, CNGA3, SH3BP2, ALPG, LYST, MUTYH, SPINK5, KRT6A, CNGB3, EYA1, BLM, LMX1B, CDH23, PCDH15, DDB2, IGF1, GNAS, PMS1, TGM1, FXR2, PAX3,
BRCA2, FLG, TF, GHR, ZMPSTE24, GTF2H4, TYRP1, RASA1, ENG, MYBPC3, ERCC1, HFE, KRT6B, INS, WT1, TGFBR2, COL2A1, EVC, PITX2, RPS6KA3, CREBBP, SOS1, ATP7B, EDARADD, RDX,
RECQL4, F12, SLC45A2, HBS1L, BCL11A, CLCA1, COL4A6, ERCC3, GTF2H5, SLC16A2, SOX10, ATP7A, MEFV, DNAH5, CYP21A2, CLCA4, AHSP, SPTA1, RHEB, TMC6, GRM5, CALCA, MYH6, MSN, KRAS,
SEC63, H2AX, CLCA2, HAMP, PRKDC, RAD23B, EFNB1, KRT86, MITF, AFF2, F3, TPM1, MC2R, HBZ, SHOC2, CXCL8, SLC26A3, MSH3, TMC8, PTH, NRAS, POMC, FANCA, ALB, PKD2L1,
CLRN1, RAB27A, EVC2, AKT1, FERMT3, KRT17, TFRC, AGXT, F2, MYH7, CYLD, CD79A, TGFBR1, HPS3, G6PD, AIRE, INSR, DNAI1, SMN2, HPS4, ABCA12, LIG3, CHEK1, COL11A1, ANK2,
PRSS1, AAAS, EDA, MYBPC2, TGFB1, CDC42, AP3B1, F9, EPB41, USH1G, SPRED1, ACAT1, FXR1, ADGRV1, GNAT2, WHRN, EZR, REEP5, SMN1, ATR, COL11A2, KRT16, IKBKG, SDHB, ERCC6,
COL11A2P1, NHERF1, CP, RECQL, SDHD, NOD2, GLB1, KLF1, SLC26A4, MMAA, SPTB, FGA, SMAD4, PCNA, FEN1, GAST, TNNT2, FOXC1, RAD51, SST, ITGB2, EP300, ALOX12B, AGL, LIG1,
EXT2, CD34, MUC5B, FN1, PORCN, SPN, UROS, IGFBP3, FGG, XRCC1, FOXP2, F5, HMBS, FGB, LIG4, PTGS2, SBDS, P2RY2, SLC26A6, CANX, PKD1L3, TNF, AIP, MLH3, GALNS,
DNAH11, EXT1, EDNRB, SHH, CACNA1C, BMPR1A, FBN2, EDN3, KCNG1, FGD1, SERPINA1, DNAH9, CD4, MYH9, IFT88, ARSH, STK11, PLCB3, CTNS, ADAMTS10, F7, CDC73, MYL12A, F10, ALDH3A2,
ALOXE3, RECQL5, PAH, BLOC1S6, SAMHD1, NFIX, INPP5A, AGPAT2, ERCC8, TRPS1, ADCY2, MPO, CALM3, CTSG, HPS5, CALM2, NIPAL4, FANCD2, CUL4A, DHCR7, CELA1, EXO1, GAA, UMOD, CALM1,
FGFR2, SLC52A3, CELA3B, CDKN2A, SDHC, KCNE3, BPI, ABCG5, GDF2, CETN2, JAG1, AFP, AKAP9, NEK8, CSH2, NEK1, POLM, NFIC, SRC, CFP, LDLR, MUC2, ABCG8, GJB2, OGG1,
RPA2, HJV, HBQ1, COLQ, CAT, SMARCA4, PKDREJ, TFR2, PKLR, VWF, ECM1, MYO5A, F11, GGCX, HBG1, APTX, RAB38, SPINK1, PGBD3, LYZ, ANO1, MYB, MGAM, TTR, KCNN4,
SNTA1, CCDC39, UBR1, CRP, FLCN, CASR, NPRL3, MCFD2, IFT80, PEPD, SERPING1, IL1B, REN, SLC3A1, ADO, MDM2, BGLAP, CDH1, CDKN1B, SLC46A1, SLC24A5, GLA, SMARCA2, PNLIP, HGD,
BMPR2, CTSC, LMAN1, ADAMTSL2, GALT, DNMT3B, NSD1, FANCC, EGFR, WFS1, ANK1, OFD1, LORICRIN, HLA-C, NPHP1, SOD2, PKM, GCDH, HPS6, NOTCH1, ACE, CTNNB1, GBE1, SLPI, PLEK,
PDE6C, RPS6KB1, SMO, GBA1, CCND1, PRKD3, SCNN1B, ALDH7A1, DNAI2, KRT81, OTC, H3-3B, H3-3A, SLC19A2, RYR2, APPL1, ST14, PRKN, SIX1, ESCO2, CA2, SUMF2, ASS1, MKKS, INVS,
MKS1, TNS1, POR, SCNN1G, KCNA5, RNASEH2A, PARP1, TOP3A, MUC3A, BAX, PPY, RAC1, NEK9, ENPP1, PTCH2, FLNA, PYGM, SLC26A9, CHEK2, RPA1, BSCL2, HP, CREB1, ZHX2, APRT,
H3-7, GOPC, RAC3, ESCO1, AVPR2, MED12, CDKN1A, HPR, CSN1S1, OBSL1, SLC7A9, DAXX, LMNB1, RSPH4A, PKD1L2, PGP, RAD52, GGT1, PPOX, PCNT, GSTA1, TOP1, PDZD7, GJB6, ITGA2B,
INPP5E, SUOX, PDGFRA, CEP290, WNK4, AR, FXN, ATP6AP1, KNG1, RAD18, PDE11A, TLE5, JUN, RUNX2, LTF, MECP2, NPHS1, TREX1, DSG4, EVI2A, VCP, UGT1A1, DMPK, NAIP, ODAD1,
MAP2K2, BBS1, JUND, PMP22, TYMP, OMG, FAH, WIPF1, PAX2, RSPH9, RAD23A, GCG, GSTA3, TMPRSS6, DNAAF11, SMAD3, KRT1, KRIT1, GSTA2, RMI1, GSN, GSTA4, SLC22A5, PROS1, APOB,
GNRH1, XAB2, ALMS1, XRCC3, INPP5B, BBS2, PGLS, NID1, ITGAL, ITGAM, KIF3A, NOTCH2, MAP1B, NOTCH2NLA, DMD, SLC39A4, WNK1, XRCC6, TMEM67, DECR1, CLDN16, SMPD1, ABCA4, MAP2K1, KCNQ3,
IDS, CNTLN, PTPN3, ABCC8, FECH, FGF23, CYP4F22, PKD1L1, STX11, CDK7, SLC35C1, GGT2P, IDUA, NME4, LCT, GSK3B, PTER, NME3, TLR5, GUSB, UVSSA, GPX1, KLK5, UNG, GRB2,
MNX1, POLR1D, FH, PIGA, KCNQ2, FGD3, FKBP1A, ICAM1, SERPINC1, MLANA, BLOC1S3, NPHP3, SETX, NPC1, UNC13D, TNNI3, FOS, TJP1, UGT1A6, RPGR, SLC9A3, EIF2AK3, AXIN2, SCN8A, SGK1,
RAP1GAP, ITGB1BP1, MMUT, MUS81, MLPH, GHRH, HNF4A, DNAAF1, TRIM37, TMEM127, TLR4, EXOC5, VDR, GPX5, STAR, EVI2B, ETFDH, HDAC9, LAMP1, GATA1, GPX4, POLR2I, RPS6KA1, SH2D1A, ABCC1,
NME8, VIP, HNF1B, MUC4, GJA1, ACAT2, SCN4A, BRIP1, AK1, SRSF1, ADH5, SRY, ACTB, ADSL, COL1A2, KRT9, NAGLU, MECOM, ALPI, SUMF1, PRL, TLR2, OPN1LW, CASP3, AQP2,
HSPA8, ACTG1, MDC1, GLI1, TTC7A, WRNIP1, FOXJ1, IL6, FKTN, FLNB, MTHFR, ALG10B, TTPA, KLLN, CHGA, CACNA1S, BBS4, MCPH1, DSG1, MOCS1, LYPD1, EMD, ADAMTS17, VPS33A, BLOC1S5,
KIT, SPEF2, FGFR3, DNM2, DNA2, SLC40A1, SP1, IGHA2, GJB4, AHSA1, CD63, PRF1, ATP12A, CUL7, ATP4A, SCN4B, ACVR1, EDAR, CAV3, WDR35, GADD45A, KCNJ1, SMARCA1, KLF10, RPTOR,
SLC25A13, CAMP, FANCE, GRM1, RAC2, MC1R, GRHPR, EPO, CYGB, TP63, CEP152, CAV1, CHD7, BEST1, WDR19, NEDD4L, HLA-A, NTRK1, AHI1, KITLG, GDNF, DYNC2H1, DEFB1, H4C3, H4C2,
H4C1, H4C6, H4C5, H4C4, H4C12, H4C11, H4C9, H4C8, SALL1, H4C15, H4C14, KRT10, CLCN5, H4C13, H4C16, ADA, DNAJC19, S100A8, ASPA, GOT2, DNAAF2, EIF4EBP1, SLC6A8, MCOLN1, PGK1,
DARS2, HPRT1, TRIM29, GNE, PMM2, CDC25A, FANCF, INSC, KCNQ5, REV1, DRC2, SLC4A1, ZBTB24, SMARCAL1, RB1, SEC23B, SCNN1A, AMELX, NPHS2, PRSS3, MMP9, SUN1, NPAT, TMEM216, IFT140,
MSX1, BBS10, RMI2, IVL, VSX1, KCNE5, SLC1A7, ARHGAP1, MIPEP, PKD2L2, SMARCB1, KRT13, OPHN1, ARL13B, LRRC37B, PRSS8, SYP, RASGRP2, GSR, ARL6, FHL2, OPN1MW2, ATP6V0A2, PCCB, DHFR,
FERMT1, ITGA2, XRCC4, EFTUD2, NDP, SMAD2, NGF, GFAP, DCT, RSPO4, CCDC40, SOX9, CUBN, PANK2, VCAM1, SDHAF2, DICER1, COL3A1, NEU1, IRF6, PPP2R5B, GALC, GSTP1, LRP5, KRT83,
DLG3, ERBB2, GALNT3, NHEJ1, VCX3B, TBX5, ENO2, HSPA4, BRWD1, ACP3, HSP90AA1, ARSA, NME2, IFRD1, WASH7P, WASHC1, VAV1, ALDH5A1, TRPM6, WASH6P, PTPN12, MCF2, POLI, PAX6, NHS,
NHERF2, FURIN, ELN, HHAT, SLC34A2, TRH, NR0B1, ANXA5, ARSB, CD40LG, VHL, RHCE, AXIN1, IGBP1, COL9A1, GRIA1, CACNA1A, FGF1, LEP, MVK, OPN1MW, KCNT2, KLKB1, VCX3A, CLPS,
ABHD5, AVP, COL4A1, CD44, ESR1, KCNA1, GBA2, AMELY, DNAH14, DNAH12, KCND3, BCS1L, PIK3C2A, LRRFIP2, ACAA2, SFTPD, GDF15, RHD, PTPRD, LAMP2, SNAI2, PCSK9, ASIC2, SLC1A5, KCNA4,
DNAAF5, CSF2, CLCF1, TCL1A, PDE8B, KRT2, NFKBIA, GSTM1, PDLIM1, MPZ, CCK, HTT, SIRT1, SACS, CBS, ROBO3, GOT1, NEIL1, CLEC11A, GALK1, NOD1, PLG, LMNB2, TREH, DHCR24,
TTC21B, SCN3A, ODAD2, MAPK14, HNRNPA3, RYR1, LPL, TYROBP, CYP27A1, SIX5, BBS5, FYN, GPN1, POLL, MTTP, IGHMBP2, NES, YIPF2, MYH8, TRPV4, MSH5, GLI3, NUDT1, PAX9, IGF2,
SULT2B1, SKP1, UBA2, XG, ABO, OR51V1, OR52A5, OR51A1P, AMMECR1, KLK7, MRPS7, DSP, ROGDI, LCN2, CD36, SCARB2, LOX, CRLF1, KCNJ5, ATL1, NOS3, NPC2, RIPK4, FOXP3, B3GLCT,
TNFRSF11B, CYS1, GTF2E2, CYP51A1, SLC26A2, SRD5A2, BTK, MCCC1, BCKDHB, HDAC2, ODC1, PLN, MPLKIP, SFTPB, ARPP21, TYRO3, PATJ, ABCB1, PEX7, EMG1, ALAS2, S100A9, ACTA2, CST3, CARD17P,
TMEM185A, ANKS6, RSPH1, PRTN3, CTRC, SLC12A3, COX5A, NCF4, SELE, SLC25A15, ADAMTSL4, STIM1, HPSE2, ACKR1, PXN, SLC12A6, SDHA, GAN, TMEM231, MGP, EIF2B2, MMP12, PLCB2, PMEL, SYK,
SPRY1, GCH1, RNASE3, MBD4, SNAPIN, ANK3, PGD, GLI2, HADHA, B2M, NOG, KCNJ11, EIF2AK1, GSTT4, CDK4, GSTT1, POMGNT1, TBCE, TIMP1, KCTD1, CYP1B1, CCN6, ANTXR2, CR1, GORAB,
ZKSCAN7, DYM, SRP19, REG3A, GNA15, FANCG, TPSG1, ANPEP, CXCL1, MSX2, WNT10A, H2AC14, H2AC7, AGT, IGF1R, BBOX1, SLC29A3, MAPK8, H2AZ2, PGM3, H2AB2, MYL2, MACROH2A2, VEGFA, ABCA1,
H2AB1, H2AJ, H2AC12, MMP7, AOX1, CYP27B1, RHO, NRF1, ACVR2A, TXN, IHH, KAT5, SMUG1, H2AC17, CDC25C, INTS5, CASP5, MYD88, PPARG, NXF1, SLC12A7, CD2AP, EPM2A, GUCY2C, H2AC8,
H2AC4, RPS6, NSDHL, TBC1D3, IARS1, CFHR5, TBC1D3F, USP7, PRPS1, PHF6, ANKH, CXCR2, SMC3, BANF1, CC2D2A, CLEC2A, KEL, FGF10, PKP1, H2AC11, CHST6, TDP1, TNFRSF1A, NR5A1, SRCAP,
ANO6, SGCE, TGFBI, DAG1, GPER1, GNPAT, ELP1, MLC1, BMP4, SLC35D3, GNA11, EDA2R, HAX1, MYLK, SLC2A10, CSTB, G6PC1, MSMO1, LAX1, OR51B5, DYNC1H1, SUZ12, CYP11B2, STN1, NDUFB11,
DCX, STXBP2, TOPBP1, SLC4A4, CCDC8, FMR1-AS1, GAPDH, CYP11B1, NFAT5, KRT18, ABCA3, KCNC1, LRP2, IL2, JUP, TAF1B, RAD54B, CASP8, KRT14, GPHN, PUDP, TCIRG1, TH, DLX3, ETFB,
SLC26A11, BTD, MACROH2A1, TBC1D7, SUPT4H1, RICTOR, MARCKS, NR3C1, PABPN1, SCARB1, PRKAR2B, CMC4, CD68, L1CAM, CRYBB2, FGF2, LGALS7, TRPC6, FAM20A, LAMA5, NCAM1, STAT5B, BICC1, CDKN2C, HYDIN,
GC, NT5E, TOB1, CXCR1, FAXDC2, NDC1, FLG2, AKAP1, ACAA1, COL1A1, OCLN, RFC2, NPHP4, RFC5, GJB3, TBC1D19, ANKIB1, CDS1, PDGFRB, SELP, FBXL20, FOXG1, DSPP, RAB11FIP4, DCLRE1C,
CCM2, DNAJA1, NPR1, HCN2, WASF1, KMT2B, IFT81, C1D, SLC25A20, CDK2, PYCR1, KIF21A, HNF1A, SERPINB1, PSTPIP1, RNF168, LAP3, NTHL1, PLA2G1B, ADCY10, STAT3, PIK3CA, IL10, TNC, UBR2,
TRPC1, CDKN2B, SAA1, SPG7, VPS16, MPI, ACTR2, KCNE4, ATP11A, PCCA, LAMB2, TBX22, VCX, NDUFA5, CYFIP1, TAMALIN, AP3M2, RPL3L, DNAJC4, FEZ2, DNAAF19, RPS14, ROR2, PKN1, TRAF6,
ABCC2, TPM3, NR1H4, FRAS1, EEF1A1, TRAM2, CBX5, TBX3, COPRS, BDNF, SGK3, DDX19B, FABP9, GNPTG, ABCC3, CLNK, ABCC4, KCNJ12, IL1A, SUFU, TERF1, CLDN1, ADCY9, ADRB2, ERBB3,
KCNQ4, CDSN, IRS1, CCL17, MUC1, GLRA1, PAK1, BLVRB, CTSK, CD19, HK1, NIPBL, IGFBP2, ASL, POLG, MPL, MINPP1, CLCN2, ANOS1, SEC24B, DDX11L8, DDX11, FANCM, BACE1, GAMT,
DSC3, BEX5, ARL13A, CDCA5, CSRNP3, PURG, DNAH7, MANBA, SETD6, SAP30L, SEPTIN9, CFAP97, CTDSPL2, UBA1, CCL2, CTCF, MIB1, PLA2G2A, SLC2A2, VCX2, CLDN7, MBNL1, AP2B1, SCGB1A1, ETFA,
NME1, SLC2A1, HGSNAT, ELAVL1, NCOA2, COL9A2, LTBP2, LCK, CLCN3, TNKS, MKRN1, SERPINE2, DPCD, BLOC1S1, HNRNPA1, KCNV2, SMAD5, C5AR1, MMP2, KCND2, LBR, WASL, AGO2, IMMT, PRKX,
OPLAH, RBP3, DDX21, CCDC91, SCN1B, DES, QKI, MAPK3, TAT, CPAP, JAK2, NEDD4, AK7, TXNDC2, SYPL1, IL1RN, KCNH6, LHCGR, OAT, BMP2, PML, SPINK9, POT1, HSD11B2, ASTE1,
GH1, C1QBP, VPS13A, PAFAH1B1, MUC7, PTPA, RABGGTA, CYP19A1, MPZL1, CYP17A1, AUH, SLC7A7, KL, COL5A1, GLDC, NEXN, WIPF2, ZNF79, PLAT, TTN, CUL5, GSS, DTNA, PNPO, SPP1,
FYB1, MYBPC1, GPC3, G6PC3, PPP1R12A, CTTN, IQCB1, CD5, RCE1, SIL1, CHIT1, COL10A1, MYO15A, CD59, FMN1, GOLPH3, FOXC2, LRMDA, ZNF830, ABCA17P, ZNF25, B3GAT1, MET, MAN2B1, CD6,
ATRIP, APOA1, PLCG1, BBS9, GPR132, APOC2, CFAP57, ATMIN, ZNF496, CDC7, TPI1, THPO, KCNA10, FSHR, PHGDH, FGFR1, C3, ARF1, ACSL4, CLCNKB, TWNK, NUFIP2, GDI1, HCN4, MAPK1,
ITPK1, CASK, TAP1, BCL2L1, DNMT3L, PCDH11Y, SCN9A, CDA, MPIG6B, PRMT5, IFT20, SFTPA1, KLF4, CXCL2, NR2E3, DNAH1, PLP1, FASLG, GPI, TLK2, HMGCL, BMP10, CTSS, SEBOX, ZNF2,
RAB26, BUB1B, SLC11A2, CALR, CBLIF, OTOP2, CBL, KRT72, STAT1, RALGDS, POU3F4, LTBP3, HAVCR1, GBX2, MRAP, RHOQ, COA8, PRDX5, CLTRN, GATA3, DNTT, ERG, GEN1, PON1, VPS33B,
GRIA4, VCY, VCY1B, MRPL49, SYTL2, H2AC20, H2AC18, H2AC19, DGUOK, DLK1, YAP1, THRB, RNASEH2B, LPO, PDZD8, NXPH3, OR51B6, OR51B2, FMO3, SLC36A1, NPPA, ATG4C, PREPL, ATP5PF, NPTX2,
HSD17B1P1, SF1, INTU, SLC26A5, CCBE1, ATXN10, MS4A2, FUT4, AICDA, FAM20C, CDT1, LINC03124, ITGA4, SLC6A14, SLC30A1, EPOR, EYA3, HEXA, PTHLH, LATS1, KLK6, DNALI1, HSD3B2, KCNK5, NFATC1,
RFX1, DNAJA2, ITGB4, CTSD, RGS7, ALG10, KIF12, TFE3, LPIN2, SMC1A, UGT1A3, CASQ2, BLTP1, OTOP3, VPS9D1, GPIHBP1, CNTN3, BTNL2, MGAT2, SERPINA4, UBIAD1, RPE65, COMMD1, PHF12, SHOX,
VASP, IFT43, IFT172, DNAL1, FKBP8, STAT6, CHML, KCNJ4, DDIT4, PYGO2, TG, DNMT1, RRP8, ATP5MF, PGBD5, GJB1, SLC25A2, APOE, MBL2, SELL, CPOX, HPD, NBEA, LINC01587, ATP2A2,
RELN, FHL1, HLA-B, CALU, GRIA2, HIF1A, FJX1, RFC3, TGFB2, RAB40AL, PCDH11X, HMOX1, DCLK3, MAP2, H3C3, H3C1, H3C6, H3C10, LY96, GNAT3, TRPV5, ATXN7, SRI, CNBP, CD151,
ENPEP, EGR1, CALB1, FABP7, TRAC, E2F4, NKX2-1, ADCY6, E2F1, KAT2B, NELFCD, PDGFB, GAS1, RFC1, CABIN1, HNRNPA2B1, TERF2, ZIC1, RAB5A, DBH, ITPR3, CDK1, WNT7A, ASPM, KRT4,
CAPN3, CFI, PPT1, HMOX2, MMP3, NOVA1, CCNB1, NR2C2, HSPD1, CD47, GALE, GZMH, PHEX, UGT1A10, CEP164, ZMYND10, PNKP, DPT, REXO4, RINT1, NEUROD1, CFAP161, ARFGEF2, CD37, TNS4,
GPD1L, UGT1A5, KCNJ10, IRS2, TFPI, PDHA1, SQSTM1, ALDOB, CFB, EPCAM, EYA2, AKT1S1, NLRP3, ALDH4A1, IL3, ATP2B4, PANK1, GP2, CIB1, ESD, PACS2, XPO1, OR52A4P, KIFBP, DCN,
EXOC3, VKORC1, PLA2G5, SEC24D, HDAC6, HMGB1, PRKAG2, KCNA6, RPS19, VPS72, DPYD, STK4, DNAJB1, CSH1, ZIC4, SPECC1, CILK1, SOX2, CASP9, CHST3, WASF2, RFC4, HNRNPC, YY1, RUNX1,
PJA1, SAMD9, MGMT, TBX1, GMDS, PPP1R11, COL6A3, DEFB4A, CYP1A1, ATF4, ITGB8, PI4K2A, TERT, CEMIP2, LINC00207, DSC1, RAB32, SGO1, ATXN3, PTGER4, SLC20A2, KHDRBS3, ZNF24, F13B, GPR143,
PNP, PGM1, RPL6, XYLT2, EEF1A1P6, SOSTDC1, AMH, ACO2, AGO1, DNAJC6, PRDX2, DHH, RAB11B, TMC4, CDKN1C, IPO11, RBBP5, SH3PXD2B, TULP4, GTF2E1, SI, RAB8A, RNF135, WDFY2, PPIG,
FGF3, RPGRIP1L, DEK, FREM2, SEC61A1, TAC1, RD3, MARK2, RAD17, SUV39H1, GIP, RPS15A, RPS3, SMG1, LGR4, GLIS2, PLCZ1, BAIAP2L1, P4HB, KCNK3, MLN, MGAT4C, HSPBP1, DCAF17, ZNF274,
PODXL2, TMC3, DEFB106A, FBP1, POLD1, TSPO, MYO1H, WWTR1, HOXA2, MSH4, DLL1, MGAT5, AMER1, XK, CPA6, SPHAR, PLOD1, ACTN4, GOLGA4, ALOX15B, KRT40, NLGN3, RAB27B, SALL2, ITGB6,
FREM1, CTRL, FUT2, KLHL2, HMGCR, VCL, CYP3A4, KCNH1, KRT12, JMY, PLK4, TUB, RNASEH2C, SLC27A4, CCNH, EIF2S1, CALD1, TNKS2, ASAH1, UGCG, CEBPD, DYNLT4, SFTPA2, BCOR, PDE7B,
PEX2, SOX8, MBNL2, EPM2AIP1, AGA, HDAC4, ARSL, PALD1, MMP1, HMGN1, SLC5A1, GYS2, TGFB3, TFEC, SOX14, LTBP1, RNF207, SVIP, MSL3, CRB1, USF2, IGF2R, SRSF6, AP1G2, PDS5B,
MAP4, CHM, SNRPE, NINL, IVD, UGT1A8, ITGB3, TIMP3, RAB43, EML1, VIM, MED20, HSH2D, PPP1R7, BSND, FOXM1, PGR, OSGEPL1, DARS1, ANKAR, PLRG1, WDR75, AKAP19, MFSD6, ASNSD1,
NEMP2, HNRNPDL, ETS1, PLA2G2C, TEKT2, THRSP, TSSC4, NME7, EIF4E, LGALS4, UGT1A4, GDF5, WDR45, APIP, XPNPEP1, FBN3, BLOC1S4, RAB33A, DLGAP2, TRAF3, FBLN1, SOX6, UPF1, MCM8, TRPM7,
AHSG, NAV1, PLA2G4A, SAA2, MTCP1, SULT2A1, ACTC1, SUCLG2, CTSB, PCSK5, NHERF4, ATP6V0A1, PTGR1, ANXA1, ENGASE, SLC4A2, ZNF271P, TAF3, FAAP100, IFT52, MINK1, ANKS3, EML2, VSTM2B, ASZ1,
CDC42BPG, CBX3, SEMA3F, BLVRA, GCK, XRCC5, TPP1, IL9R, NHLRC1, ZNF462, SLC26A8, ECEL1, APEH, DNAL4, CA5B, ABCB4, MAPT, CALB2, TGM2, ANGEL1, PM20D1, RANBP9, CAPRIN1, CGGBP1, GMPPA,
CA7, LCAT, RPGRIP1, PQBP1, ZNF469, COL5A2, BGN, XPNPEP3, RIT1, IFT122, PRDM5, RAB23, TNXB, RAD54L, RASA2, HIP1, TTC8, MBTPS2, TFAP2A, FGF9, TGM3, TNXA, LRPAP1, BBS7, CSPP1,
NFATC4, B4GALT7, PRKG1, NRTN, SDCCAG8, TRIM32, RAB1B, ARHGDIG, CEP70, DIRC1, ZBTB14, MYEF2, KIF27, CCDC28B, BAIAP3, DACH1, GNMT, ATN1, CHST14, STK11IP, VPS11, DRC7, B3GALT2, CC2D2B, ZFPM1,
GNPTAB, HIBCH, TTL, PFN1, IFT54, PRPF19, TBP, KRTAP11-1, HTR5A, KDM5C, DCAF7, GAB1, PSMB8, GUCY2D, RAD21, PHLDA2, SMARCE1, DCTN5, AGK, APRG1, TGM5, PPARGC1A, MPP3, KCNK9, ARID1B,
PALLD, CSRP3, PLEKHG5, KPNA2, FZD4, MAP3K11, ZNF41, COL8A2, FRRS1L, SLC34A1, NCR2, GZMK, IFT46, REST, MYO9A, HGS, PAWR, B9D1, GHRHR, DHX9, NIN, CDON, DVL1, ADD1, SLC52A1,
CYFIP2, RXRA, SLCO1C1, CEP76, IFT57, SLC6A6, VPS39, EFNB2, SLC7A3, UBE3A, C2CD3, HOXC13, HCCS, PLOD2, WDR20, MFAP5, DCLK2, SERPINA5, KAT6B, VDAC1, CASP6, TMOD2, SAP18, CSF1R, CTXN2,
MSL2, UBQLN1, KERA, SUMO3, ARL3, ODAD3, STRADA, NAB1, ACTN2, POC1B, MYL3, SLC16A10, ORMDL1, INPP1, SUMO2, HDLBP, ADAMTS20, DYNC2I2, FHIT, TMEM70, SP7, BBS12, RAB2B, RPS6KA5, RBM4,
GLYATL1, F13A1, ZNF711, DACH2, PCDH20, CASD1, FDXR, PENK, TACSTD2, SYNJ1, DOCK8, ZYX, MAP4K2, KCNN3, WIPF3, OTOP1, LUC7L, PNPT1, DTNBP1, ALDOA, GULP1, CCNB2, MFAP2, RASIP1, ACHE,
SLC9A7, COL7A1, TRIP10, SYNJ2, CRYAB, ASTN2, SLC25A4, ZNF81, ADAMTS4, H3C2, H3C7, H3C8, H3C4, H3C12, H3C11, UBE2N, UPP2, GNAI2, IL11RA, PRKAR1B, ARF4, ABT1, PKP2, PFN4, INPPL1,
CRK, CDK2AP2, CKAP5, JAK3, RNMT, ALDH8A1, SAR1A, PCDH19, MPG, NCKAP1L, LEFTY2, RAP2B, CACNB2, PLAAT3, FGFR4, HAP1, NUDT2, POU1F1, TFEB, HSD17B10, PITX1, HSF1, MYH7B, UNC13B, ARHGEF4,
BTAF1, INPP5K, SYNPO, PPP2CB, ARHGEF6, KIF7, VCAN, GLIS1, INPP5D, MID1, GRIA3, ATP1A2, WDR43, GABRG1, HOXB4, SIRT2, ALX3, ARF3, LHX9, NLGN4X, ADAMTS2, PIK3R4, SLC7A8, GOLGA5, FGF13,
ALX1, GRIN2B, CSPG5, SMAD6, RPN2, TFAM, NPLOC4, PRAC1, LPCAT3, RCOR1, ARL11, JPH3, WHAMM, SH3BP5, TMC2, NCK2, WLS, UBL4A, NEK4, FZD6, FKBP15, CKAP2, DRD2, TARP, UBE2H,
ATCAY, ARMCX2, UCP1, TDRD3, PCM1, DYNLT2, LPIN1, GART, HMX3, NUP107, SPEM1, ZNF536, RP2, TNN, PFN2, QDPR, ZFP36L1, GRK4, CIAO2B, STARD8, CNR1, SPATA4, RAB28, ELSPBP1, TNNC1,
IL1RAPL1, TSPAN7, SLC39A13, GLRA2, DLG4, IBSP, ABCC12, UBQLN2, FRA10AC1, CALR3, PTBP2, CENPL, OSBPL5, MAPKAP1, XYLT1, FGF8, PDGFA, B9D2, TMOD4, COG4, TSN, RAB6A, PDE4DIP, ACBD3, NAT14,
MAP2K4, RRM1, HMMR, FRS2, FMOD, CITED2, KLF11, CNTROB, SPIDR, TPTE, SETD5, SLC24A4, ZDHHC17, SYNGAP1, LIMK2, RPS6KA6, ZNF33A, GALNT11, ZNF141, GFI1, KIF11, TOLLIP, PNPLA1, TTLL1, ITGB7,
SIRT7, STXBP1, MLST8, NRXN1, SIRT6, YIPF1, SIX6, NXF2B, FGF17, NXF2, AK3, TSPAN1, HLA-DMA, RBSN, USF1, FES, SPAG6, JPH2, EFNA2, WDFY3, MTFMT, PRICKLE2, PHOX2B, GJD4, CD99,
GOLGA3, FTSJ1, CYP4F8, SCO2, ZMYM3, RAG2, PIGP, TUBA1A, BECN1, SRF, OR10X1, AEBP2, RNF7, TRAPPC9, DIABLO, TNNT1, ETNK1, MAMSTR, FOXQ1, SHANK3, FYRD1, NR2E1, GNAZ, GRIP1, RPS18P12,
RPS18, SMARCD3, TSLP, GAD2, HTN3, PGGT1B, SLC38A2, COL9A3, SERPIND1, CPB1, ARL2, PSTPIP2, SPO11, PPIE, SLC7A4, LZTFL1, NRXN2, CA8, PRP4K, PROX1, NTN3, DTX1, RASGRP1, EXOG, GLIS3,
HOMER1, CIB2, DMTN, PACRG, COL5A3, PHKA2, TRPC3, LMO2, FKBP14, DIAPH2, ANXA7, YWHAE, HNRNPK, IGFALS, PEG10, BAIAP2, TOP2B, ZW10, ENY2, KRT24, ZNF629, ZNF569, ZNF763, HADHB, ZNF501,
RRAS, WNT3A, PROP1, RAD54L2, JAM3, GLOD4, IFT27, NABP2, GRHL1, PCARE, PAPLN, C9orf72, SLX4, ARID5B, B3GALT6, PACS1, CCNG1, HNRNPF, UBE2E3, ITPR1, MYO6, DYNC2I1, ZNF44, CKM, ISLR2,
TMEM164, EML5, KCNMB4, OLIG2, EPHB2, DXO, ACADVL, CYB5A, POU3F2, TPK1, PLOD3, SEC23IP, CDC6, GPNMB, SIRT5, BCL6B, ESX1, SIRT4, RPP25, PPM1L, ZNF22, HDAC3, SDC2, HSD17B2, SIRT3
